Infantile nystagmus
Homo sapiens, Enrichr library DisGeNET

Set type: genes associated with a disease
Resource: https://www.disgenet.org

Genes (11):
FRMD7, LRMDA, DGUOK, LYST, GNAI3, SLC24A5, CACNA1A, OCA2, TYRP1, GPR143, SLC45A2
